PMC3281071-pone.0031229.s002.docx-0-Table S2 Top 50 Up- And Down-Regulated Known Isoforms In Thrombin Treated HMVEC Cells
Homo sapiens, Enrichr library Rummagene signatures

Study: PMC3281071
Set type: gene sets mined from supplementary tables of open-access papers
Resource: https://rummagene.com/

Labelled up (86):
- BLCAP (BLCAP apoptosis inducing factor)
- ACP5 (acid phosphatase 5, tartrate resistant)
- SUPT5H (SPT5 homolog, DSIF elongation factor subunit)
- OGG1 (8-oxoguanine DNA glycosylase)
- SYTL2 (synaptotagmin like 2)
- VIT (vitrin)
- RORA (RAR related orphan receptor A)
- CENPS-CORT (CENPS-CORT readthrough)
- EDA2R (ectodysplasin A2 receptor)
- PML (PML nuclear body scaffold)
- RNF182 (ring finger protein 182)
- PDE11A (phosphodiesterase 11A)
- BEX2 (brain expressed X-linked 2)
- NRG3 (neuregulin 3)
- NEK6 (NIMA related kinase 6)
- FOXP2 (forkhead box P2)
- IGSF1 (immunoglobulin superfamily member 1)
- LRRC27 (leucine rich repeat containing 27)
- SCP2 (sterol carrier protein 2)
- HFE (homeostatic iron regulator)
- SATB1 (SATB homeobox 1)
- AK3 (adenylate kinase 3)
- PCDHA3 (protocadherin alpha 3)
- CLEC2D (C-type lectin domain family 2 member D)
- PLCB4 (phospholipase C beta 4)
- PODXL (podocalyxin like)
- DMAC2 (distal membrane arm assembly component 2)
- ETV1 (ETS variant transcription factor 1)
- RNF145 (ring finger protein 145)
- PCDHA11 (protocadherin alpha 11)
- SYNJ1 (synaptojanin 1)
- ZNF641 (zinc finger protein 641)
- MBNL3 (muscleblind like splicing regulator 3)
- KIAA0319 (KIAA0319)
- SLC8A3 (solute carrier family 8 member A3)
- FGFR1 (fibroblast growth factor receptor 1)
- DMD (dystrophin)
- STX16 (syntaxin 16)
- SSX2IP (SSX family member 2 interacting protein)
- GPR85 (G protein-coupled receptor 85)
- SEMA4A (semaphorin 4A)
- TCF7 (transcription factor 7)
- PCSK6 (proprotein convertase subtilisin/kexin type 6)
- CENPS (centromere protein S)
- TMC5 (transmembrane channel like 5)
- MAP2 (microtubule associated protein 2)
- NAT2 (N-acetyltransferase 2)
- BEX1 (brain expressed X-linked 1)
- ZBTB20 (zinc finger and BTB domain containing 20)
- KLHL23 (kelch like family member 23)
- PTPN7 (protein tyrosine phosphatase non-receptor type 7)
- TMEM230 (transmembrane protein 230)
- SYBU (syntabulin)
- DGCR2 (DiGeorge syndrome critical region gene 2)
- RUNDC3B (RUN domain containing 3B)
- CASP8AP2 (caspase 8 associated protein 2)
- VPS29 (VPS29 retromer complex component)
- ODF2L (outer dense fiber of sperm tails 2 like)
- IRF5 (interferon regulatory factor 5)
- FSTL5 (follistatin like 5)
- CLCN2 (chloride voltage-gated channel 2)
- NAT1 (N-acetyltransferase 1)
- CAMKK2 (calcium/calmodulin dependent protein kinase kinase 2)
- IL34 (interleukin 34)
- RUNX1T1 (RUNX1 partner transcriptional co-repressor 1)
- PTCH1 (patched 1)
- CCDC66 (coiled-coil domain containing 66)
- FGF1 (fibroblast growth factor 1)
- CD164 (CD164 molecule)
- OSBPL3 (oxysterol binding protein like 3)
- TNIK (TRAF2 and NCK interacting kinase)
- MRPL33 (mitochondrial ribosomal protein L33)
- GAS7 (growth arrest specific 7)
- PCDHA1 (protocadherin alpha 1)
- PAX8 (paired box 8)
- ADGRG1 (adhesion G protein-coupled receptor G1)
- RIMS1 (regulating synaptic membrane exocytosis 1)
- SNX10 (sorting nexin 10)
- SCN4B (sodium voltage-gated channel beta subunit 4)
- CMTM1 (CKLF like MARVEL transmembrane domain containing 1)
- ATXN3 (ataxin 3)
- ENSA (endosulfine alpha)
- LIPT1 (lipoyltransferase 1)
- PITX2 (paired like homeodomain 2)
- PCDHGB6 (protocadherin gamma subfamily B, 6)
- MME (membrane metalloendopeptidase)
